Transcription factor: Zfp532 (zinc finger protein 532)
Species: Mus musculus
Database: DoRothEA, low-confidence levels D and E
Confidence scale: A (highest, curated) to E (lowest, predicted from motifs or co-expression)

Confidence E, positive mode of regulation (339):
Abca3, Abi2, Adam10, Adarb1, Adgra3, Afap1, Ahi1, Ahnak, Alms1, Ank, Ankfy1, Ankrd40, Ankrd6, Ano6, Antxr1, Apbb1, Aph1b, Aph1c, Aplp2, Arhgap21, Arhgef10, Arhgef17, Arhgef9, Armcx4, Asxl1,
Atp5po, Atp8b2, B4galnt1, Bace1, Bbx, Bicd1, Bmpr1a, Bnc2, Bod1l, Bptf, Cacna1c, Cacna2d1, Camsap2, Caprin2, Casp2, Cavin1, Cblb, Ccdc50, Ccdc82, Ccdc88a, Cdc42bpa, Cdk5rap2, Celf2, Cep120, Cep126,
Cep164, Cep170, Cep68, Cers5, Cfap36, Chic1, Chst10, Clasp1, Clasp2, Clcc1, Clip4, Cntln, Col16a1, Col5a2, Cops8, Cplane1, Crebbp, Crtc3, Ctbp2, Dcbld2, Dchs1, Dclk2, Ddhd2, Ddx50, Dennd2b,
Dhx35, Dhx38, Dip2c, Dlg5, Dmwd, Dnaaf9, Dnajc10, Dock1, Dock7, Dop1a, Dpy19l3, Drosha, Dst, Dtx3, Dvl3, Dync2h1, Dzip1l, Efna5, Eno2, Eogt, Erg, Evc, Exosc10, Fam120c, Fam204a,
Fat4, Fchsd2, Fer, Fkbp7, Fktn, Fmnl3, Fndc3a, Frmd6, Frs2, Fto, Fyco1, Gabbr1, Garnl3, Garre1, Glg1, Gli3, Gon4l, Gpatch8, Gpr173, Gprasp2, Hectd2, Hfm1, Hspg2, Hydin, Ica1l,
Ids, Ift81, Ino80, Inpp5f, Ipo9, Itgb8, Jam3, Jazf1, Kank2, Kat6b, Klf7, Klhl29, Klhl3, Klhl42, Krabd3, Lamb1, Large1, Las1l, Layn, Limch1, Lix1l, Lpcat2, Lrch3, Lrig1, Lrp6,
Lrrc49, Map3k12, Map3k3, Map4, Map4k5, Map7d3, Map9, Mark1, Marveld1, Mbd6, Mcam, Mcm3ap, Mdc1, Mecp2, Med14, Mef2a, Mettl16, Mga, Mib1, Mideas, Mpc2, Msi2, Msn, Mtcl2, Mtmr11,
Mtr, Mvb12b, Myo5a, Myo9a, Nap1l3, Nav1, Nav2, Ncoa1, Nes, Nhs, Nhsl2, Nktr, Nr2c2, Nup107, Osbpl5, Pak3, Parp11, Pcdhb13, Pcdhb15, Pcdhb16, Pcdhb18, Pcdhb19, Pcdhb20, Pcdhb22, Pcdhga4,
Pcdhga5, Pcdhga6, Pcdhga9, Pcdhgb2, Pcdhgb6, Pcdhgb7, Pcdhgc3, Pcnx2, Pde1b, Pds5b, Pgbd1, Phc1, Phf2, Phldb1, Pias3, Pip4k2b, Pkd1, Pkd2, Plekhg2, Plekho1, Pmp22, Polk, Pot1a, Pot1b, Ppp1r12a,
Ppp3cb, Prdm11, Prdm5, Prdm6, Prkd1, Ptbp2, Ptpdc1, Ptpn14, Ptprm, Ptpru, Rab11fip2, Rab12, Rab34, Rabgap1, Rai1, Rasa3, Rasal2, Rbfox2, Rbms1, Rbms2, Rbsn, Rhbdf1, Rif1, Rimklb, Rps6kc1,
Rragb, Rttn, Rufy2, Runx1t1, Ryk, S100a6, Sacs, Scaf8, Scrn1, Sec22c, Senp6, Senp7, Septin7, Setbp1, Setdb1, Ski, Slc12a4, Slc23a2, Slc26a10, Slc36a4, Smad2, Smarce1, Smg6, Smurf2, Snx29,
Spag9, Spin1, Sptan1, Sspn, Stat5b, Suclg1, Sun1, Sv2a, Svil, Taf1, Tanc2, Tcerg1, Tctn1, Tead1, Timp2, Tmem237, Tmem43, Tmem67, Tnrc6c, Tom1, Tor1aip1, Traf5, Trib2, Trio, Trpc1,
Ttc21b, Ttc28, Ttc8, Tub, Tubgcp3, Ung, Usp13, Usp19, Usp24, Uvrag, Vezt, Vps13b, Wdr17, Wdr35, Wnk1, Wsb1, Wwc2, Xpo4, Yeats2, Zc2hc1a, Zc3hav1l, Zcchc12, Zcchc14, Zcchc18, Zdhhc17,
Zeb1, Zfp236, Zfp251, Zfp280d, Zfp354c, Zfp438, Zfp462, Zfp521, Zfp592, Zfp618, Zfp827, Zfp9, Zmynd11, Zswim5
